# node

Organism: Mus musculus
Source: Alliance of Genome Resources curated wild-type expression
Aspect: anatomical structure

Genes expressed here (172):
- 1700012B09Rik: (TS12, RNA in situ) PMID:27914912; (TS12, knock-in reporter) PMID:28666954
- 1700024G13Rik: (TS12, RNA in situ) PMID:27914912
- Ablim1: (TS12, RNA in situ) PMID:20487527; (TS11, RNA in situ) PMID:20487527; 1 more
- Acvr1: (TS11, immunohistochemistry) PMID:15531373
- Ahnak: (TS11, immunohistochemistry) PMID:14516657
- Arl13b: (TS11, immunohistochemistry) PMID:31107948; (TS13, immunohistochemistry) PMID:32628936; 4 more
- Arl6: (TS11, RNA in situ) PMID:16172987
- Atp9a: (TS11, RNA in situ) PMID:22008794
- Aurka: (TS11, immunohistochemistry) PMID:20643351
- Bicc1: (TS10, RNA in situ) PMID:11231089; (TS12, immunohistochemistry) PMID:37733651; 2 more
- Bmp7: (TS12, knock-in reporter) PMID:17936743; (TS10, RNA in situ) PMID:9006062; 3 more
- Bpifb1: (TS11, RNA in situ) PMID:14745963
- Ca3: (TS11, RNA in situ) PMID:22008794
- Calca (calcitonin/calcitonin-related polypeptide, alpha): (TS11, RNA in situ) PMID:22008794
- Capsl: (TS10, RNA in situ) PMID:14613977; (TS11, RNA in situ) PMID:14613977
- Ccdc39: (TS12, RNA in situ) PMID:21131972
- Ccdc40: (TS12, RNA in situ) PMID:21131974; (TS13, RNA in situ) PMID:21131974; 1 more
- Cdh1: (TS11, immunohistochemistry) PMID:20643351; (TS10, immunohistochemistry) PMID:28766996; 1 more
- Cdo1: (TS11, RNA in situ) PMID:22008794
- Celsr1: (TS10, RNA in situ) PMID:9858697; (TS11, RNA in situ) PMID:17937400; 1 more
- Cep135: (TS11, immunohistochemistry) PMID:20643351
- Cep164 (centrosomal protein 164): (TS11, immunohistochemistry) PMID:20643351
- Cer1: (TS10, RNA in situ) PMID:9598343
- Cfap126: (TS11, knock-in reporter) PMID:22153975; (TS11, RNA in situ) PMID:18973680
- Cfap144: (TS11, RNA in situ) PMID:22008794; (TS12, RNA in situ) PMID:30279523; 1 more
- Cfap157: (TS12, knock-in reporter) PMID:27965440
- Cfap161: (TS12, RNA in situ) PMID:34172766
- Cfap206: (TS12, RNA in situ) PMID:32376681
- Cfap299: (TS11, RNA in situ) PMID:22008794; (TS12, RNA in situ) PMID:22008794
- Cfc1: (TS11, RNA in situ) PMID:12361961; (TS11, RNA in situ) PMID:9053319; 1 more
- Chrd: (TS11, RNA in situ) PMID:10373301; (TS11, RNA in situ) PMID:11291865; 4 more
- Cimap3: (TS11, immunohistochemistry) PMID:20643351; (TS11, RNA in situ) PMID:18973680; 1 more
- Cirop: (TS12, RNA in situ) PMID:34903892; (TS10, RNA in situ) PMID:34903892; 1 more
- Cited2: (TS11, knock-in reporter) PMID:15750185; (TS11, knock-in reporter) PMID:21224256; 3 more
- Cobl: (TS12, knock-in reporter) PMID:7586755; (TS11, RNA in situ) PMID:7586755; 1 more
- Cthrc1: (TS13, RNA in situ) PMID:31107948; (TS11, RNA in situ) PMID:18606138; 1 more
- Cyb561: (TS11, RNA in situ) PMID:18973680
- D230030E09Rik: (TS11, RNA in situ) PMID:20153842; (TS10, RNA in situ) PMID:20153842; 1 more
- Dand5: (TS12, RNA in situ) PMID:27305836; (TS12, RNA in situ) PMID:15466485; 17 more
- Daw1: (TS12, RNA in situ) PMID:36074124; (TS11, RNA in situ) PMID:36074124
- Defa-rs2: (TS11, RNA in situ) PMID:22008794
- Dixdc1: (TS11, RNA in situ) PMID:16378754
- Dmgdh: (TS11, RNA in situ) PMID:22008794
- Dnaaf1: (TS12, RNA in situ) PMID:19944400
- Dnaaf2: (TS11, RNA in situ) PMID:31107948; (TS11, knock-in reporter) PMID:31107948; 5 more
- Dnah11: (TS12, RNA in situ) PMID:27305836; (TS12, knock-in reporter) PMID:26909801; 1 more
- Dnah6: (TS12, RNA in situ) PMID:26918822
- Dnai3: (TS11, immunohistochemistry) PMID:10330409
- Dnal1 (dynein, axonemal, light chain 1): (TS11, RNA in situ) PMID:15845866
- Dvl2: (TS12, RNA in situ) PMID:8887313
- Dync2li1: (TS11, RNA in situ) PMID:14613977; (TS10, RNA in situ) PMID:14613977
- Dynll1: (TS12, immunohistochemistry) PMID:25294941
- Dynll2: (TS12, immunohistochemistry) PMID:25294941
- Elof1: (TS11, knock-in reporter) PMID:31276560
- Enkur: (TS12, RNA in situ) PMID:29257953
- Eomes: (TS10, immunohistochemistry) PMID:21763783; (TS12, immunohistochemistry) PMID:21763783
- Epha2: (TS12, RNA in situ) PMID:7918100; (TS13, knock-in reporter) PMID:11287184; 3 more
- Fgf8: (TS11, RNA in situ) PMID:7768185
- Flrt3: (TS11, knock-in reporter) PMID:18448090; (TS12, RNA in situ) PMID:18448090
- Foxa1: (TS10, RNA in situ) PMID:12645927
- Foxa2: (TS11, immunohistochemistry) PMID:10498685; (TS11, immunohistochemistry) PMID:9550720; 35 more
- Foxc1: (TS11, RNA in situ) PMID:8375339
- Foxd4: (TS11, RNA in situ) PMID:18973680; (TS11, RNA in situ) PMID:8530406
- Foxj1: (TS11, RNA in situ) PMID:10873152; (TS11, RNA in situ) PMID:15504371; 5 more
- Furin: (TS11, RNA in situ) PMID:9811571
- Gal: (TS11, RNA in situ) PMID:18973680
- Gdf1: (TS12, RNA in situ) PMID:22983710; (TS11, RNA in situ) PMID:16564040; 1 more
- Glis3: (TS11, RNA in situ) PMID:14500813
- Gmnn (geminin): (TS11, RNA in situ) PMID:22335560
- Gsc: (TS10, RNA in situ) PMID:17316383; (TS10, RNA in situ) PMID:7768172; 1 more
- Gsn: (TS11, RNA in situ) PMID:22008794
- Gstm5: (TS11, RNA in situ) PMID:18973680
- H1f0: (TS10, immunohistochemistry) PMID:28766996
- H1f10 (H1.10 linker histone): (TS10, immunohistochemistry) PMID:28766996
- Hdc: (TS12, RNA in situ) PMID:22008794; (TS11, RNA in situ) PMID:22008794
- Hes1 (hes family bHLH transcription factor 1): (TS11, RNA in situ) PMID:8892234; (TS11, RNA in situ) PMID:9152013
- Hgf (hepatocyte growth factor): (TS11, RNA in situ) PMID:8631159; (TS10, RNA in situ) PMID:8631159
- Hhex: (TS10, RNA in situ) PMID:9598343
- Hoxb1: (TS11, RNA in situ) PMID:9463349; (TS11, RNA in situ) PMID:12835396
- Ift38: (TS12, knock-in reporter) PMID:23742838; (TS12, immunohistochemistry) PMID:23742838
- Ift57: (TS10, RNA in situ) PMID:17027958; (TS11, RNA in situ) PMID:17027958
- Ift88: (TS11, knock-in reporter) PMID:10804177
- Igfbp5: (TS11, RNA in situ) PMID:18973680
- Jade1: (TS11, knock-in reporter) PMID:14612400
- Josd2: (TS11, RNA in situ) PMID:18973680
- Katnb1: (TS11, knock-in reporter) PMID:28791777; (TS13, knock-in reporter) PMID:28791777
- Kbtbd4: (TS11, RNA in situ) PMID:14613977
- Kif3a: (TS11, immunohistochemistry) PMID:10330409; (TS11, immunohistochemistry) PMID:20643351
- Kif3b: (TS11, immunohistochemistry) PMID:9865700
- Klf5: (TS11, RNA in situ) PMID:24475213; (TS13, RNA in situ) PMID:24475213
- Krt19: (TS11, knock-in reporter) PMID:11062258
- Lefty1: (TS12, RNA in situ) PMID:12642485
- Lefty2: (TS12, RNA in situ) PMID:12642485
- Lemd3: (TS12, RNA in situ) PMID:18697220
- Lhx1: (TS11, RNA in situ) PMID:11291865; (TS11, RNA in situ) PMID:8565836; 11 more
- Lypd6b: (TS11, RNA in situ) PMID:22008794
- Lztr1: (TS10, RNA in situ) PMID:14613977
- Mcc (mutated in colorectal cancers): (TS13, knock-in reporter) PMID:22016184
- Met: (TS11, RNA in situ) PMID:8631159; (TS10, RNA in situ) PMID:8631159
- Mgrn1: (TS12, RNA in situ) PMID:17075880
- Mixl1: (TS12, immunohistochemistry) PMID:24632399; (TS11, RNA in situ) PMID:24475213; 3 more
- Mlf1: (TS11, RNA in situ) PMID:18973680
- Mmp15: (TS11, RNA in situ) PMID:22008794
- Mns1 (meiosis-specific nuclear structural protein 1): (TS12, RNA in situ) PMID:30148830
- Mnx1: (TS11, RNA in situ) PMID:22008794
- Mtf2 (metal response element binding transcription factor 2): (TS11, RNA in situ) PMID:17266133
- Mxi1: (TS13, RNA in situ) PMID:9519870; (TS11, RNA in situ) PMID:9519870
- Ndrg1: (TS11, RNA in situ) PMID:17302988
- Nek8: (TS12, immunohistochemistry) PMID:23274954
- Nin: (TS12, immunohistochemistry) PMID:21763481
- Nkx1-2: (TS11, knock-in reporter) PMID:30201686
- Nodal: (TS13, RNA in situ) PMID:17075880; (TS13, RNA in situ) PMID:11900971; 55 more
- Nog: (TS11, knock-in reporter) PMID:9585504; (TS12, knock-in reporter) PMID:12361961; 8 more
- Notch2: (TS11, RNA in situ) PMID:12441287; (TS12, RNA in situ) PMID:8645602
- Noto: (TS12, RNA in situ) PMID:27305836; (TS12, RNA in situ) PMID:15231714; 4 more
- Notum: (TS13, RNA in situ) PMID:24475213; (TS11, RNA in situ) PMID:24475213
- Odad2: (TS11, RNA in situ) PMID:23849778
- Odad3 (outer dynein arm docking complex subunit 3): (TS11, RNA in situ) PMID:25192045
- Odad4: (TS11, RNA in situ) PMID:27486780
- Phlda2: (TS12, RNA in situ) PMID:12141432
- Pierce1: (TS12, RNA in situ) PMID:27305836
- Pierce2: (TS11, RNA in situ) PMID:22008794; (TS12, RNA in situ) PMID:22008794
- Pim1: (TS11, RNA in situ) PMID:18973680
- Pkd1l1: (TS11, immunohistochemistry) PMID:37413993; (TS11, RNA in situ) PMID:37413993; 1 more
- Pkd2: (TS12, immunohistochemistry) PMID:31887266; (TS12, immunohistochemistry) PMID:22983710; 2 more
- Pkdcc: (TS11, RNA in situ) PMID:19465597; (TS11, knock-in reporter) PMID:19465597
- Plet1: (TS11, RNA in situ) PMID:17302988; (TS11, RNA in situ) PMID:22008794; 1 more
- Popdc2: (TS10, knock-in reporter) PMID:18189275
- Pou5f1: (TS13, immunohistochemistry) PMID:18213575; (TS10, immunohistochemistry) PMID:18213575; 2 more
- Ppp1r1a: (TS11, RNA in situ) PMID:18973680
- Prickle2: (TS11, RNA in situ) PMID:17937400
- Prnp: (TS11, RNA in situ) PMID:18973680
- Prox1: (TS11, knock-in reporter) PMID:12351178
- Rec8: (TS11, RNA in situ) PMID:22008794
- Rfx2: (TS11, knock-in reporter) PMID:26248850; (TS13, knock-in reporter) PMID:26248850
- Scara3: (TS11, RNA in situ) PMID:22008794; (TS10, RNA in situ) PMID:22008794
- Sel1l3: (TS11, RNA in situ) PMID:22008794
- Shh (sonic hedgehog signaling molecule): (TS12, RNA in situ) PMID:24801048; (TS12, immunohistochemistry) PMID:7671817; 11 more
- Slc39a8 (solute carrier family 39 (metal ion transporter), member 8): (TS11, RNA in situ) PMID:14613977
- Slit2: (TS13, RNA in situ) PMID:10349621
- Smad2: (TS11, RT-PCR) PMID:10030593
- Smad4: (TS11, RT-PCR) PMID:10030593
- Smim14: (TS11, RNA in situ) PMID:21553379
- Smim22: (TS11, RNA in situ) PMID:22008794
- Smoc1: (TS11, RNA in situ) PMID:18973680
- Sox9: (TS11, RNA in situ) PMID:9119111
- Sp5: (TS13, RNA in situ) PMID:24475213; (TS10, RNA in situ) PMID:11071760; 1 more
- Sp8: (TS13, RNA in situ) PMID:24475213; (TS11, RNA in situ) PMID:24475213
- Sparcl1 (SPARC-like 1): (TS12, RNA in situ) PMID:37393374
- Spi1: (TS10, knock-in reporter) PMID:17913791
- Syne1: (TS12, RNA in situ) PMID:37393374
- T: (TS11, immunohistochemistry) PMID:26494787; (TS11, immunohistochemistry) PMID:8293872; 28 more
- Tctn1: (TS10, knock-in reporter) PMID:16357211; (TS12, knock-in reporter) PMID:16357211; 1 more
- Tgfbr1: (TS11, RT-PCR) PMID:10030593
- Tgm2: (TS11, RNA in situ) PMID:22008794
- Tjp1: (TS12, immunohistochemistry) PMID:24801048
- Tlx2: (TS12, RNA in situ) PMID:9550720
- Tmem107: (TS13, RNA in situ) PMID:31887266; (TS12, RNA in situ) PMID:31887266; 1 more
- Tmem176a: (TS11, RNA in situ) PMID:22008794; (TS10, RNA in situ) PMID:22008794
- Tmem176b: (TS11, RNA in situ) PMID:22008794
- Ttll3: (TS12, RNA in situ) PMID:37393374
- Ttll6: (TS11, RNA in situ) PMID:14613977
- Tubg1: (TS13, immunohistochemistry) PMID:34241634; (TS12, immunohistochemistry) PMID:21763481; 1 more
- Tubg2: (TS12, immunohistochemistry) PMID:21763481; (TS12, immunohistochemistry) PMID:34274973; 1 more
- Upk3a: (TS11, RNA in situ) PMID:22008794
- Vtn: (TS11, RNA in situ) PMID:22008794
- Wnt11: (TS11, RNA in situ) PMID:8951078
- Wnt3: (TS11, RNA in situ) PMID:23707899; (TS12, RNA in situ) PMID:23707899
- Wnt3a: (TS12, RNA in situ) PMID:24475213
- Zeb1: (TS12, knock-in reporter) PMID:16598713; (TS11, knock-in reporter) PMID:16598713; 1 more
- Zic2: (TS10, RNA in situ) PMID:15261827; (TS11, RNA in situ) PMID:15261827
- Zic3 (zinc finger protein of the cerebellum 3): (TS11, RNA in situ) PMID:15261827

Identifier: EMAPA:16075
Parent terms: part of primitive streak
Child terms with annotated genes: posterior crown of node (1)
